Organism: Saccharomyces cerevisiae S288C
Source: Saccharomyces Genome Database phenotype annotations

Genes whose perturbation gives this phenotype (1):
- SKO1 (Sko1p): null, classical genetics PMID:18617996

Phenotype: cell cycle progression in G1 phase: normal
Progression of cells through the G1 or first gap phase of the mitotic cell cycle, the interval between the completion of mitosis and the beginning of DNA synthesis.
